Organism: Homo sapiens
Source: Harmonizome dataset DisGeNET Gene-Disease Associations
Set type: disease
Association: gene-disease associations curated from genetic association studies
Measurement: genetic association by data aggregation from genome-wide association and other genetic association studies

Genes (8):
FLCN PRKAB1 DICER1 PRKAA2 TSC2 TFE3 PRKAA1 STK11

Gene set: Lung Cyst
Link: https://www.disgenet.org/browser/0/1/0/C0546483
